Disease: Charcot-Marie-Tooth disease type 4D
Species: Caenorhabditis elegans
Database: Alliance of Genome Resources disease annotations
Description: A Charcot-Marie-Tooth disease type 4 that has material basis in homozygous mutation in the N-myc downstream-regulated gene-1 (NDRG1) on chromosome 8q24.
Identifier: DOID:0110186
Synonyms: Charcot-Marie-Tooth disease, demyelinating, autosomal recessive, type 4D; Charcot-Marie-Tooth disease, demyelinating, type 4D; Charcot-Marie-Tooth neuropathy, type 4D; CMT4D; hereditary motor and sensory neuropathy, LOM type; HMSN4D
Parent terms: is a Charcot-Marie-Tooth disease type 4; is a autosomal recessive disease; is a Refsum disease
Evidence codes: IEA electronic annotation

Associated genes (2):
- ndrr-2 (NDRG family member Related): implicated via orthology, IEA based on NDRG1 (Hsa), Ndrg1 (Mmu)
- ndrr-1 (Protein NDRG3): implicated via orthology, IEA based on NDRG1 (Hsa), Ndrg1 (Mmu)
